ERK1
Homo sapiens, Harmonizome dataset Kinase Library Serine Threonine Kinome Atlas

mitogen-activated protein kinase 3. The protein encoded by this gene is a member of the MAP kinase family. MAP kinases, also known as extracellular signal-regulated kinases (ERKs), act in a signaling cascade that regulates various cellular processes such as proliferation, differentiation, and cell cycle progression in response to a variety of extracellular signals. This kinase is activated by upstream kinases, resulting in its translocation to the nucleus where it phosphorylates nuclear targets. Alternatively spliced transcript variants encoding different protein isoforms have been described. [provided by RefSeq, Jul 2008] (NCBI Entrez Gene Database, 5595)

Set type: kinase
Association: substrate-kinase associations from high-thorughput phosphoproteomics data
Measurement: protein phosphorylation by PSPA

Genes (100):
DAB2IP PPFIA3 HUWE1 MYRF EPS8L3 ATXN2L N4BP3 CHAMP1 INPPL1 USP20 NECAB2 SYNPO2L MICALL1 NHERF4 IRS2 RGL3 ANKRD34A ARHGEF17 MED13 MACF1 CBARP PERM1 RIPOR1 PKMYT1 BBC3
ARHGEF40 HSPA12B GATA4 SRP72 CEP89 ADRB1 DUSP8 RBL1 RBL2 KCNQ3 HTRA2 SAMD14 C2CD3 FLJ22184 PLEKHG5 ERBB2 PRKAG2 NKX2-4 BCL9L INO80B ARHGAP4 RERE DTX1 BRSK1 CAPN3
RAD9A NFATC4 ISL2 TMEM131 BAHCC1 PROSER3 PDXDC1 KLRG2 POM121 SRCAP AHDC1 ZNF598 MAPT TH COL14A1 KLHDC4 NOTCH3 KCTD14 BCL2L11 ERF MTX1 AFF2 TMEM94 SUPT5H ARHGAP22
ENDOV MSL1 MAST1 MAST2 MAST3 MAST4 ARID5A FAM110D SPEG LARP1 LARP4 DMWD GRIP2 TTC31 ACVR2A LIG3 LSR BAG3 KANK2 WDFY4 UBAP2L TNRC18 ITPKB SYTL5 TUSC1
